Luo-Schoch-Yamamoto syndrome
Homo sapiens, Alliance of Genome Resources disease annotations

A autosomal dominant intellectual developmental disorder characterized by global developmental delay and impaired intellectual development apparent from infancy that has material basis in heterozygous mutation in the RNF2 gene on chromosome 1q25.

Identifier: DOID:0070416
Synonyms: LUSYAM; RNF2-ASSOCIATED NEURODEVELOPMENTAL CONDITION
Parent terms: is a autosomal dominant intellectual developmental disorder
Evidence codes: IAGP association of genotype and phenotype; IEA electronic annotation

Associated genes (2):
- RING1 (ring finger protein 1): implicated via orthology, IEA based on Sce (Dme)
- RNF2 (ring finger protein 2): implicated, IAGP | implicated via orthology, IEA based on Sce (Dme)
